Set: manganese ion transport (GO:0006828)
Species: Danio rerio
Database: FishEnrichr library GO Biological Process 2018
Set type: genes annotated to a Gene Ontology biological process

Genes (13):
atp2c1, trpc1, trpc7a, trpc5a, trpc4a, slc30a10, slc25a39, trpc6b, trpc4b, trpc2a, trpc3, trpc6a, trpc2b
